Organism: Mus musculus
Source: miEAA, miRBase Seed family mature

microRNAs (1):
mmu-miR-5134-3p

microRNA set: CGGGUGG
